microRNA set: neuron projection regeneration
Species: Homo sapiens
Database: miEAA, miRPathDB GO Biological process mature

microRNAs (14):
hsa-miR-125a-5p, hsa-miR-126-3p, hsa-miR-128-3p, hsa-miR-135a-5p, hsa-miR-205-5p, hsa-miR-206, hsa-miR-29a-3p, hsa-miR-29c-3p, hsa-miR-3201, hsa-miR-34a-3p, hsa-miR-429, hsa-miR-4791, hsa-miR-494-3p, hsa-miR-9-5p
